Organism: Rattus norvegicus
Source: Gene Ontology annotations
Aspect: biological process
Evidence codes: IBA biological aspect of ancestor; IEA electronic annotation; ISO sequence orthology; ISS sequence or structural similarity

Genes annotated directly (3):
- Eif2ak4 (eukaryotic translation initiation factor 2 alpha kinase 4): involved in, IBA; ISO
- Eif2s1 (eukaryotic translation initiation factor 2 subunit alpha): involved in, ISS; IEA; ISO
- Atf4 (activating transcription factor 4): involved in, ISS

Further genes annotated to more specific terms (1):
- Pml (PML nuclear body scaffold)

GO term: negative regulation of translational initiation in response to stress
Any process that stops, prevents or reduces the rate of translation initiation as a result of a stimulus indicating the organism is under stress.
Identifier: GO:0032057
Synonyms: down regulation of translation initiation in response to stress; down-regulation of translation initiation in response to stress; downregulation of translation initiation in response to stress
Parent terms: is a negative regulation of translational initiation; part of response to stress
Child terms with annotated genes: negative regulation of translation in response to oxidative stress (1)
